GO term: MutLalpha complex
Species: Gallus gallus
Database: Gene Ontology annotations
Description: A heterodimer involved in the recognition of base-base and small insertion/deletion mismatches. In human the complex consists of two subunits, MLH1 and PMS2.
Identifier: GO:0032389
Synonyms: MLH1/PMS2 complex; MutL-alpha complex
Parent terms: is a mismatch repair complex; is a nuclear protein-containing complex
Aspect: cellular component
Evidence codes: IBA biological aspect of ancestor; IEA electronic annotation

Genes annotated directly (1):
- PMS2 (PMS1 homolog 2, mismatch repair system component): part of, IBA; IEA
